Organism: Homo sapiens
Source: ChEA3 tissue library, skin
Content: genes co-expressed with the factor in samples of this tissue

Co-expressed genes (300):
TRIM72 CNR2 GDPGP1 AFMID ANKS4B SUZ12P1 PCDHB1 HIF3A ZNF66 LLNLF-187D8.1 MMACHC NIFKP4 MIR9-1HG CD3G PGBD4 MS4A10 CSF2RA ZNF483 GPLD1 RHD SYT12 ZNF333 MYO3B SFI1 KCNMB1
PPIL6 SYCP3 SHOX ALG14 CACNA1D STK31 PDE11A CACNA1A TFAP4 SLC29A4 RPS2P45 CRB1 RSKR MARVELD2 RP4-569D19.5 SLC25A48 ZNF268 KLLN CDKL1 ZNF527 CNDP1 SERAC1 RSRC1 C16orf54 RP11-451G4.2
GCM1 PIGX CELF5 HTATSF1P1 FAM110D RP11-354K4.1 H2BC26 TBR1 SIX3 PCNX2 AC091493.1 LRRC4C RP11-44M6.3 LRRC37A TRIM41 ZNF414 SLC26A4 AICDA DPP6 MOGAT3 ADRB1 MS4A2 RPS3AP46 GRIA4 ZNF397
GPR35 AC083899.1 BTBD7P1 TIPE1 CEBPZOS ARHGAP44 AC008686.1 SCUBE1 ZNF200 KB-1980E6.2 ABC7-42418200C9.1 ZNF688 CELF4 ZNF891 SULT1A1 HMGN1P14 RND1 GBP1P1 ZNF70 MIGA1 U2AF1L4 ARID3A DLX6 CFAP157 XKR4
PPIAL4G RP5-928E24.4 AMER3 LMO3 ZNF578 IDO2 RP11-820K3.2 CTD-2062F14.2 SLC60A2P1 SPATA4 RP11-350G24.2 OPRK1 MARVELD3 EMX2 FOXB1 CNKSR2 LRRC74B DDX25 GPALPP1 RP5-994D16.11 HNF1B DAW1 KCNJ3 NOVA1 SCRG1
ZSWIM1 TMC5 SIAE PEAK3 NEK5 CTC1 C9orf78 RP1-34L19.1 LILRA5 RP11-503N18.5 EFR3B RP11-628J14.1 MTHFD2P1 HES7 HNRNPA1P54 KLHL30 OR7D2 PTGIR CCNC SLITRK4 USF1 RP11-1081L13.5 NEUROD1 RP11-453N3.7 RP11-358N4.5
RP11-484L7.1 PCSK6 TPH1 MTCO1P35 CTD-3093M3.1 RP11-407A16.8 TSPY14P USP9YP18 IGHD2OR15-2A IGHD2OR15-2B RP11-677O4.5 LA16C-2F2.5 MIA2 RP11-856M7.7 MTND5P22 CTC-281M20.3 SSTR2 LSM1P2 RP6-14C6.3 CTB-83J4.3 BTG4P1 ZBTB8B CH17-184J24.5 PLCE1 IGHVIII-47-1
IGKV3OR2-5 H2ACP1 IGHVII-22-1 TRAPPC2P8 REXO1L5P RP11-111A24.1 AC007967.2 AC005176.1 RP11-147B8.2 UBDP1 RP11-475F14.1 RP11-32D4.1 IGHVIII-25-1 TSPY23P CCL16 RP11-373F14.1 AC098784.1 RP11-5C23.4 IGLV3-31 IGHVIII-67-3 ELOCP10 ELOCP34 RP4-655C5.7 ELOCP12 ELOCP6
RP11-726G23.8 REXO1L9P RP11-413N13.1 RAB2B IGLVI-42 RP11-762J3.1 RP11-586K12.5 CH17-223I5.10 IGHVIII-26-1 WI2-2221J1.1 DNAJC19P2 CTD-3216D2.4 CTD-2057D4.2 LL22NC03-102D1.16 RP11-44I10.5 SLC25A1P2 IGHVIII-5-1 RP11-468N14.8 RP11-1437A8.2 RP11-529J17.5 AC010518.3 IGHVII-67-1 RP11-76H14.5 AC005042.1 AC006499.9
AC008622.1 AC009121.1 AC011380.1 AC012363.1 AC016734.1 AC018902.1 AC022210.1 AC026449.1 AC055866.1 AC063956.1 AC063956.2 AC069499.1 AC073130.2 AC104581.1 AC105009.1 AL138751.1 AL158839.1 AL162426.1 AL356135.1 AP001888.1 CH17-184J24.2 CH17-184J24.3 CH17-184J24.4 CH17-220P3.1 CH17-220P3.2
CH17-220P3.3 CR759815.1 CR847794.1 CT476828.15 CT476828.7 CT476828.8 GU182339.6 GU182343.5 GU182351.11 GU182354.3 GU182354.5 GU182358.3 IGHD1-1 IGHD1-14 IGHD1-20 IGHD1-26 IGHD1-7 IGHD1OR15-1A IGHD1OR15-1B IGHD2-21 IGHD4-11 IGHD4-17 IGHD4-23 IGHD4-4 IGHD4OR15-4A
IGHD4OR15-4B IGHD5-12 IGHD5-18 IGHD5-24 IGHD5-5 IGHD5OR15-5A IGHD5OR15-5B IGHD6-13 IGHD6-19 IGHD6-25 IGHD6-6 IGHD7-27 IGHV1OR16-2 IGHVIII-22-2 REXO1L10P RP1-66C13.2 RP11-145M9.2 RP11-147B8.3 RP11-157B13.10 RP11-23E10.5 RP11-324E6.8 RP11-32B5.4 RP11-483E23.12 RP11-536P16.11 RP6-166C19.17

Transcription factor: ZNF320 (zinc finger protein 320)
